Set: scission
Species: Homo sapiens
Database: Harmonizome dataset GeneRIF Biological Term Annotations
Set type: biological term
Association: gene-biological term associations from literature-supported statements describing functions of genes
Measurement: association by literature curation

Genes (7):
ARF1, ARRB1, DNM1, DNM1L, MAPK14, TOP2A, VPS4A
